Organism: Homo sapiens
Source: Enrichr library Rare Diseases AutoRIF Gene Lists
Set type: genes associated with a disease
Resource: https://amp.pharm.mssm.edu/geneshot/

Genes (94):
- ABR (ABR activator of RhoGEF and GTPase)
- ACE (angiotensin I converting enzyme)
- APOE (apolipoprotein E)
- APP (amyloid beta precursor protein)
- ARSA (arylsulfatase A)
- BCKDHA (branched chain keto acid dehydrogenase E1 subunit alpha)
- BCKDHB (branched chain keto acid dehydrogenase E1 subunit beta)
- BCKDK (branched chain keto acid dehydrogenase kinase)
- BCL2 (BCL2 apoptosis regulator)
- BOLA3 (bolA family member 3)
- BOLL (boule RNA binding protein)
- BRAF (B-Raf proto-oncogene, serine/threonine kinase)
- C2 (complement C2)
- C3 (complement C3)
- C6 (complement C6)
- CA2 (carbonic anhydrase 2)
- CASP3 (caspase 3)
- CDKL5 (cyclin dependent kinase like 5)
- CHAD (chondroadherin)
- CIT (citron rho-interacting serine/threonine kinase)
- COQ9 (coenzyme Q9)
- CYP4B1 (cytochrome P450 family 4 subfamily B member 1)
- DAB1 (DAB adaptor protein 1)
- DBT (dihydrolipoamide branched chain transacylase E2)
- DCX (doublecortin)
- DLAT (dihydrolipoamide S-acetyltransferase)
- DLD (dihydrolipoamide dehydrogenase)
- DLST (dihydrolipoamide S-succinyltransferase)
- E4F1 (E4F transcription factor 1)
- EGFR (epidermal growth factor receptor)
- EGLN3 (egl-9 family hypoxia inducible factor 3)
- EIF2AK4 (eukaryotic translation initiation factor 2 alpha kinase 4)
- EIF4EBP1 (eukaryotic translation initiation factor 4E binding protein 1)
- EPAS1 (endothelial PAS domain protein 1)
- ETFB (electron transfer flavoprotein subunit beta)
- FAS (Fas cell surface death receptor)
- FBXO11 (F-box protein 11)
- FIS1 (fission, mitochondrial 1)
- G6PD (glucose-6-phosphate dehydrogenase)
- GAA (alpha glucosidase)
- GAL (galanin and GMAP prepropeptide)
- GCDH (glutaryl-CoA dehydrogenase)
- GLRX2 (glutaredoxin 2)
- GLRX5 (glutaredoxin 5)
- GRP (gastrin releasing peptide)
- HDX (highly divergent homeobox)
- HIF1A (hypoxia inducible factor 1 subunit alpha)
- HP (haptoglobin)
- IBA57 (iron-sulfur cluster assembly factor IBA57)
- LIAS (lipoic acid synthetase)
- LIPT1 (lipoyltransferase 1)
- LIPT2 (lipoyl(octanoyl) transferase 2)
- MAPK13 (mitogen-activated protein kinase 13)
- MARS1 (methionyl-tRNA synthetase 1)
- MPC1 (mitochondrial pyruvate carrier 1)
- MYC (MYC proto-oncogene, bHLH transcription factor)
- NFU1 (NFU1 iron-sulfur cluster scaffold)
- NOTCH1 (notch receptor 1)
- OGDH (oxoglutarate dehydrogenase)
- OPA1 (OPA1 mitochondrial dynamin like GTPase)
- PCNA (proliferating cell nuclear antigen)
- PDC (phosducin)
- PDHA1 (pyruvate dehydrogenase E1 subunit alpha 1)
- PDHA2 (pyruvate dehydrogenase E1 subunit alpha 2)
- PDHB (pyruvate dehydrogenase E1 subunit beta)
- PDHX (pyruvate dehydrogenase complex component X)
- PDK1 (pyruvate dehydrogenase kinase 1)
- PDK2 (pyruvate dehydrogenase kinase 2)
- PDK3 (pyruvate dehydrogenase kinase 3)
- PDK4 (pyruvate dehydrogenase kinase 4)
- PDP1 (pyruvate dehydrogenase phosphatase catalytic subunit 1)
- PDP2 (pyruvate dehydrogenase phosphatase catalytic subunit 2)
- PDX1 (pancreatic and duodenal homeobox 1)
- PGC (progastricsin)
- PGP (phosphoglycolate phosphatase)
- POLL (DNA polymerase lambda)
- PPARGC1A (PPARG coactivator 1 alpha)
- PPM1K (protein phosphatase, Mg2+/Mn2+ dependent 1K)
- PRKN (parkin RBR E3 ubiquitin protein ligase)
- RAPSN (receptor associated protein of the synapse)
- RLF (RLF zinc finger)
- RPS6KA1 (ribosomal protein S6 kinase A1)
- SCAI (suppressor of cancer cell invasion)
- SLC16A4 (solute carrier family 16 member 4)
- SLC25A19 (solute carrier family 25 member 19)
- SOD2 (superoxide dismutase 2)
- SP1 (Sp1 transcription factor)
- SRSF2 (serine and arginine rich splicing factor 2)
- STK11 (serine/threonine kinase 11)
- SURF1 (SURF1 cytochrome c oxidase assembly factor)
- TAT (tyrosine aminotransferase)
- TYR (tyrosinase)
- UCP2 (uncoupling protein 2)
- VDR (vitamin D receptor)

Set: Lipoamide dehydrogenase deficiency
